microRNA set: GO0050885 neuromuscular process controlling balance
Species: Homo sapiens
Database: miEAA, miRWalk GO mature

microRNAs (36):
hsa-miR-106b-3p, hsa-miR-204-5p, hsa-miR-877-5p, hsa-miR-196a-5p, hsa-miR-10b-5p, hsa-miR-92b-3p, hsa-miR-100-5p, hsa-miR-877-3p, hsa-miR-106b-5p, hsa-miR-26a-5p, hsa-miR-186-5p, hsa-miR-215-5p, hsa-miR-484, hsa-miR-455-3p, hsa-miR-335-5p, hsa-miR-197-3p, hsa-miR-7-5p, hsa-miR-16-5p, hsa-miR-18a-5p, hsa-miR-101-3p, hsa-miR-148b-3p, hsa-miR-192-5p, hsa-miR-26b-5p, hsa-miR-23a-3p, hsa-miR-214-3p,
hsa-miR-375-3p, hsa-miR-124-3p, hsa-miR-346, hsa-miR-34a-5p, hsa-miR-93-5p, hsa-miR-1260b, hsa-let-7e-5p, hsa-miR-615-3p, hsa-miR-30c-2-3p, hsa-miR-505-3p, hsa-miR-132-3p
